pseudohypoaldosteronism, type IB1, autosomal recessive
Homo sapiens, GenCC gene-disease validity submissions

Identifier: MONDO:0009917

Genes (3):
- SCNN1B (sodium channel epithelial 1 subunit beta): strong (autosomal recessive, Labcorp Genetics (formerly Invitae)) PMID:251370 PMID:10403853; supportive (autosomal recessive, Orphanet) PMID:19571553 PMID:23426840; strong (autosomal recessive, PanelApp Australia)
- SCNN1G (sodium channel epithelial 1 subunit gamma): strong (autosomal recessive, Labcorp Genetics (formerly Invitae)) PMID:8640238 PMID:8824886; supportive (autosomal recessive, Orphanet) PMID:11231969 PMID:19571553; strong (autosomal recessive, PanelApp Australia) PMID:22207244 PMID:28484659
- SCNN1A (sodium channel epithelial 1 subunit alpha): definitive (autosomal recessive, Ambry Genetics); definitive (autosomal recessive, ClinGen) PMID:7806569 PMID:8107805; strong (autosomal recessive, Labcorp Genetics (formerly Invitae)) PMID:10403853 PMID:23416952; strong (autosomal recessive, Laboratory for Molecular Medicine); 2 more
